Organism: Mus musculus
Source: Gene Ontology annotations
Aspect: biological process
Evidence codes: IEA electronic annotation; ISO sequence orthology

Genes annotated directly (1):
- Cartpt (CART prepropeptide): involved in, ISO; IEA

Further genes annotated to more specific terms (2):
- Chrm3 (cholinergic receptor, muscarinic 3, cardiac)
- Sod2 (superoxide dismutase 2, mitochondrial)

GO term: regulation of systemic arterial blood pressure by neurotransmitter
The regulation of blood pressure mediated by a neurotransmitter. A neurotransmitter is any of a group of substances that are released on excitation from the axon terminal of a presynaptic neuron of the central or peripheral nervous system and travel across the synaptic cleft to either excite or inhibit the target cell.
Identifier: GO:0003070
Parent terms: is a nervous system process involved in regulation of systemic arterial blood pressure; is a regulation of systemic arterial blood pressure mediated by a chemical signal
Child terms with annotated genes: regulation of systemic arterial blood pressure by acetylcholine (2)
